cerebellar atrophy, developmental delay, and seizures
Mus musculus, Alliance of Genome Resources disease annotations

An autosomal recessive intellectual developmental disorder characterized by cerebellar atrophy, seizures, and severe developmental delay, including the inability to walk and speech limited to a few words only, that has material basis in homozygous mutation in the KCNMA1 gene on chromosome 10q22.

Identifier: DOID:0070740
Synonyms: CADEDS
Parent terms: is a autosomal recessive intellectual developmental disorder; is a epilepsy; is a Developmental Disabilities; is a primary cerebellar degeneration
Evidence codes: IEA electronic annotation

Associated genes (1):
- Kcnma1 (potassium large conductance calcium-activated channel, subfamily M, alpha member 1): implicated via orthology, IEA based on KCNMA1 (Hsa)
